Phenotype: decreased asymmetric protein localization, with protein localized to both mitotic spindle pole bodies during anaphase
Species: Schizosaccharomyces pombe
Database: PomBase single-locus phenotype annotations
Description: A cell phenotype observed in the vegetative growth phase of the life cycle in which the preferential localization of a protein to either the old or new spindle pole body is decreased during mitotic anaphase, and the protein is instead symmetrically localized to both SPBs.
Identifier: FYPO:0001876
Synonyms: abnormally symmetric protein localization to mitotic SPB during anaphase; abnormally symmetric protein localization to mitotic spindle pole bodies during anaphase; abnormally symmetric protein localization to spindle pole bodies during mitotic anaphase; decreased asymmetric protein localisation to old or new mitotic spindle pole body during anaphase, with protein symmetrically localised to both spindle pole bodies; decreased asymmetric protein localization to old or new mitotic spindle pole body during anaphase, with protein symmetrically localized to both spindle pole bodies; decreased asymmetric protein localization to old or new mitotic spindle pole body during anaphase, with protein symmetrically localized to both spindle pole bodies, during vegetative growth
Parent terms: is a decreased asymmetric protein localization, with protein localized to both mitotic spindle pole bodies

Genes whose perturbation gives this phenotype (15):
- spg1 (GTPase Spg1): spg1+ (wild_type, Overexpression, Immunolocalization experiment data) PMID:9420333
- csc3 (WD repeat-containing protein): csc3delta (deletion, microscopy) PMID:22119525
- cdc16 (two-component GAP Cdc16): cdc16-116 (amino_acid_mutation, Not assayed or wild type, Immunolocalization experiment data) PMID:9420333
- par1 (serine/threonine protein phosphatase PP2A regulatory subunit B-56 Par1): par1delta (deletion, microscopy) PMID:11514436
- paa1 (serine/threonine protein phosphatase PP2A scaffold subunit Paa1): paa1-L566P (amino_acid_mutation, Not assayed or wild type, microscopy) PMID:22119525
- plo1 (Polo kinase Plo1): plo1-24c (unknown, Not assayed or wild type, microscopy) PMID:24920823
- dma1 (mitotic spindle checkpoint ubiquitin ligase Dma1): dma1-I194A (amino_acid_mutation, Not assayed or wild type, microscopy) PMID:29975113
- csc2 (FAR complex subunit Csc2): csc2delta (deletion, microscopy) PMID:22119525
- csc1 (FHA domain-containing protein): csc1delta (deletion, microscopy) PMID:22119525
- alp4 (gamma tubulin complex GCP2 subunit Alp4): alp4-1891 (unknown, Not assayed or wild type, microscopy) PMID:11952833
- sid1 (PAK-like GC kinase Sid1): sid1-239 (amino_acid_mutation, Not assayed or wild type, microscopy) PMID:22419817
- byr4 (two-component GAP Byr4): byr4-7A (amino_acid_mutation, Not assayed or wild type, microscopy) PMID:24920823
- sid2 (serine/threonine protein kinase (NDR family) Sid2): sid2-250 (amino_acid_mutation, Not assayed or wild type, microscopy) PMID:22419817
- csc4 (protein Csc4): csc4delta (deletion, microscopy) PMID:22119525
- ppa3 (protein phosphatase type 2A): ppa3delta (deletion, microscopy) PMID:22119525
